GO term: mitochondrial large ribosomal subunit binding
Species: Gallus gallus
Database: Gene Ontology annotations
Description: Binding to a mitochondrial large ribosomal subunit.
Identifier: GO:0140978
Synonyms: mitochondrial ribosomal large subunit binding
Parent terms: is a ribosomal large subunit binding; is a mitochondrial ribosome binding
Aspect: molecular function
Evidence codes: IBA biological aspect of ancestor; IEA electronic annotation

Genes annotated directly (4):
- MALSU1 (mitochondrial assembly of ribosomal large subunit 1): enables, IBA; IEA
- MPV17L2 (MPV17 mitochondrial inner membrane protein like 2): enables, IEA
- NDUFAB1 (NADH:ubiquinone oxidoreductase subunit AB1): enables, IEA
- GTPBP10 (GTP binding protein 10): enables, IEA
